microRNA set: BRSK1
Species: Homo sapiens
Database: miEAA, NPInter mature

microRNAs (1):
- hsa-miR-339-5p
